# PMC9050671-41598 2022 10725 MOESM1 ESM.docx-4-ZNF143 ZNF143

Organism: Homo sapiens
Source: Enrichr library Rummagene transcription factors
Set type: gene sets mined from supplementary tables of open-access papers
Resource: https://rummagene.com/

Genes (253):
TSC22D2, ZBTB22, ZNF112, PRDM4, VEZF1, TRIM31, SSX1, DEDD, RFXANK, PHOX2B, NPM2, ZNF213, RUVBL1, CTCF, HESX1, GTF3C5, RBPJL, MTA1, PTTG1, SNRNP27, ZNF205, ZNF236, SSX5, LRRFIP1, RNF14,
COPS2, OLIG2, SSX7, SUB1, BTAF1, KDM4A, TRIM25, IKZF1, BRPF1, CREB5, SRSF9, TAF1B, ZNF207, HMGA2, ATF7, DDX20, FOXH1, TRIM16L, TSC22D1, ZNF235, RGS14, PTTG2, ZMYM2, CNTRL, TBX19,
CNOT8, ZNF646, NCOA3, KAT2B, LHX2, NFE2L3, LZTR1, SSX4B, NR1H3, DRAP1, NR2E3, KLF7, ZNF202, C1D, HMG20B, KLF11, PRP4K, SSX6P, CTDSPL, TP63, BUD31, DAZAP2, DHX38, GCM1, SRSF10,
ZEB2, KLF1, ZSCAN26, TOB1, H2BC11, PREB, CSRP3, BAZ1A, PIR, ZKSCAN8, IRX5, MED6, NELFE, HSF2BP, BAZ1B, ZSCAN12, ZNF880, POU6F2, ZNF266, SMARCA5, MXD4, ZBTB24, CITED2, CREB3, MSL3,
SOX13, EDF1, TOX4, H1-10, ZNF239, POLR1C, NR1I3, DMTF1, TBR1, MED16, ZBTB16, POLR3F, EED, IVNS1ABP, SOX21, ZNF275, PIAS2, YEATS4, ZBTB40, HNRNPR, KLF2, MED14, SCML2, PER2, SOX14,
SAP30, KLF4, GMEB1, TRIM28, SSX9P, THRAP3, HAND1, CLASRP, JRK, LDB2, UTF1, YAF2, ZNF146, HMGXB4, ZBTB5, CTR9, JADE3, KDM5C, HNRNPUL1, MED23, PIAS3, RAI1, HOXB13, RBCK1, SSX8P,
SSX4, RBM39, ST18, TCEAL1, AIP, ZMYND11, URI1, CELF3, ASH2L, KDM5D, LZTS1, ZBTB33, PQBP1, SUPT3H, H2BC5, TFEB, PAX8, RBM7, KAT6A, NCOA4, ALYREF, WWP1, BTG2, EOMES, GTF3C3,
BZW1, PTTG3P, MED26, NR0B2, ZNF180, HEXIM1, HMGN3, ZNF623, POLR3C, BATF, BHLHE40, TRIM24, SSX2B, YBX3, SUPT7L, TRIP13, TOPORS, TCFL5, SUGP2, HDAC3, BARX2, FOSL1, MBD2, MED13, NR4A3,
WDHD1, TADA3, ZNF562, MED7, RUVBL2, SUPT16H, ZRANB2, SRSF8, SSX3, IRF9, COPS5, HTATIP2, CREG1, ZNF561, TBPL1, MYBBP1A, ZNF592, IKBKG, NR1H4, ZNF174, ZBTB6, PPARGC1A, KAT5, LHX3, SNAPC5,
ZNHIT3, KAT7, ZNF189, CBX4, MED17, ZNF277, ZNF184, SRRM1, TAF1A, ZBTB18, ZNF267, TIMELESS, SAP18, PHB2, HDAC5, FUBP3, SERTAD2, TRIM16, MED21, KHDRBS1, LIMD1, LBX1, ZNF263, TAF6L, SSX2,
KDM5B, MED27, HMG20A

Study: PMC9050671
